# TRAPPI protein complex

Organism: Gallus gallus
Source: Gene Ontology annotations
Aspect: cellular component
Evidence codes: IBA biological aspect of ancestor

A complex that tethers COPII vesicles at ER-Golgi intermediate compartment. Its role in this part of the vesicular transport may start at the ER exit sites. Binds to a component of the COPII coat. In yeast it includes the following subunits: Bet3 (as homodimer), Bet5, Trs20, Trs23, Trs31, Trs33 which are regarded as the core subunits of all TRAPP complexes in yeast.

Genes annotated directly (1):
- TRAPPC5 (trafficking protein particle complex 5): part of, IBA

Identifier: GO:1990070
Synonyms: TRAPP core complex
Parent terms: is a TRAPP complex; part of endoplasmic reticulum-Golgi intermediate compartment
